Organism: Homo sapiens
Source: ENCORI (starBase), predicted sites supported by Argonaute CLIP-seq

Targets (1208):
IMPDH1, B4GALT3, RPRD2, NUP214, WDR62, TMEM63A, RPUSD1, MYBL2, TSPAN3, CGNL1, CRK, MACROH2A1, IDH2, CHMP1B, FOXRED2, AC132217.2, ABL1, CLTC, BCL2L11, ZBTB4, SORT1, PHF2, HOXC4, LIMK2, RAB11B,
NIBAN2, URI1, ADGRG6, TAL1, VEZF1, PML, IRF2BP1, NAV1, ZCCHC3, PREB, MED16, ADIPOR1, MXD1, AP1S1, UBE2O, FMNL3, RETREG3, S1PR1, ATF7, CLPTM1, NBEAL2, TAOK2, PDPR, PDXP, ZBTB47,
CENPO, CNBP, NECTIN1, IQGAP3, FZD5, MAPKBP1, BSN, SETD1B, PTMS, GAB1, PPP6R3, SYNE3, PREPL, AC022400.5, DGKQ, PGAP2, RAB8A, PYGB, C22orf39, WNK4, DOCK1, SEPTIN9, PLEK, NUP188, SMPD4,
SSNA1, PKDCC, ZNF319, PIM1, ARB2A, RAB13, SLC35D1, ADAM19, CSNK1A1, R3HDM4, SCARA3, PEDS1, OGDH, PEAK1, WIPF2, NFIX, SLC6A8, DIDO1, NLRX1, ITGA3, ABCC2, KMT2D, RNF38, RNF214, HDDC3,
IL2RB, TRIR, MARK4, FKBP4, CALR, FGFR3, CYB5R5, NOS3, GOLGA7, PATL1, FAM114A2, SYPL1, LZTS3, NRP1, TACC1, CCDC88A, DYRK1A, TMED9, BPNT2, SENP3-EIF4A1, TGFBR3, ARK2C, TMED5, MYH10, TOB2,
ARL8A, MTURN, STX2, TRIM33, GSN, TNPO3, TSPYL1, MAPRE2, NT5DC2, CLSTN3, CCL22, UBE2Z, CALML4, SNX12, ANO6, PPIB, CSF1, BAP1, ANP32A, NFATC3, CCDC184, APPBP2, RASL11B, RAB5B, UNC45A,
KIAA1217, CDK6, RNF187, PRLR, ONECUT3, CARNS1, CLIC4, KMT2B, YLPM1, Z83844.2, AP2A1, ACVR2B, PGAP3, CPSF4, SMARCD1, MGA, NUFIP2, MED15, MTF1, SLC16A3, TBC1D22B, CBX8, FBXO27, PDIK1L, AC037459.1,
ZHX3, LRP5, CRTC1, DOLPP1, JUP, HIPK1, RHOU, TRAPPC8, CDKN1B, MAP3K2, ARHGAP31, PCIF1, ADAM11, SMC1A, ILK, B3GAT3, SETD7, PDLIM2, IGFBP7, RBPMS2, CERCAM, ANKRD52, SELENON, SCAF11, TMEM41A,
SRF, BCL7A, EEIG1, UNC13A, PITPNM2, STK24, HMG20A, OTUB1, CAP2, NKTR, CHRND, PTOV1, URM1, POU2F1, ATP5MF, EHD3, CAMK2N1, SRGAP1, PCYOX1, FKBP5, SCD, NOL4L, NCKIPSD, NMNAT2, ZMYM3,
MAP4, GIT1, CDH5, HERPUD1, FAM222B, PEA15, TOMM40, ADGRG1, AP000295.1, MSL1, SPRY4, MCFD2, SLC52A3, IFFO2, CTDSP2, TMEM132A, MTSS2, AK2, JPH1, CPLX1, TGOLN2, PLCB1, GNA12, POU3F2, RBM15B,
RBM26, LAMTOR1, NRARP, EGR1, ARIH1, BRPF3, ADAR, RO60, GPI, ARL5B, GALNT2, PIAS4, CCL5, PDE4A, IRF2BPL, MOV10, MFSD12, FOXP4, NPEPPS, TRAF7, NHSL3, ERRFI1, TGFBR2, TBC1D13, INTS3,
AC139530.2, STIMATE, OTUD5, METTL16, PACSIN1, GYS1, SERF2, BCL9L, HBA1, SEMA5B, SOX11, IGF2, NCOA2, ZBED5, CTSF, CD151, ABHD12, MARK2, RAB11FIP5, WLS, PGAM1, HDGF, ACTMAP, MAZ, LTBP2,
BAG1, SLC8A1, RFFL, CASP2, RNF41, GLUL, MLF2, TMEM120B, RAB6A, DCAF12, CTNND1, ATG4D, CHAF1B, UTP25, SLC26A6, NUMBL, E2F2, BCAT2, SNTA1, MECP2, ARHGAP35, CORO2B, PRICKLE2, EPHB4, SLC35F6,
PABPN1, SEC24A, HIC2, HHIP, ZBTB7A, ASPNAT, PLEKHG3, SYDE2, ZCCHC24, MAP6D1, ILRUN, GATA4, ITPA, ZFP91, PRPF8, TRAPPC14, ONECUT2, MTR, LMTK2, SNX19, IRS4, SYMPK, P3H2, UBE2N, IER5L,
GOLGA4, YES1, IGBP1, INSR, ZNF428, ADAMTS4, FOXN3, SELENOW, CTDSP1, POLR2C, VGF, SLC48A1, LASP1, PTPRS, EIF5A, KDM5C, DCK, RUNX1T1, CACTIN, CNOT9, LONRF2, OAZ2, STX1B, MN1, RGMB,
MPV17L2, APLP2, MAPK3, ASB6, HPCAL1, AC244197.3, PHB2, RBM12B, ELOVL6, VANGL1, EIF4EBP2, TOM1, ZNF592, DHTKD1, PLCD3, MYL3, INAFM1, LHFPL2, TNFRSF10D, TAF1C, CLUH, CAPN15, PAFAH1B1, OAF, MAFG,
FBXL16, CAPN5, EFNB1, ALDH1A2, PAQR8, IGSF8, ATP9A, PEX26, SMARCC2, MEF2D, AMPD2, RGL1, TLN1, SPATA2L, CNTFR, FOXC1, MSN, RTF1, SEZ6L, CRIPT, DUSP5, CASC3, U2AF2, FOXJ3, SLC6A6,
AASDHPPT, ATP6V0C, PER1, SMAD3, UQCC1, TOR2A, SP2, TMEM184B, PKIA, NOVA2, FOXM1, CARD8, H6PD, VTI1B, PRKACA, DDX54, MAPK8IP3, CS, CAV1, TXNIP, HLA-DQA1, CCDC85C, TUBB4A, ALPK3, MTA1,
SPTY2D1, C1orf198, IFNAR2, PSMD11, PHF8, TOR4A, CENPM, AP2M1, ARF3, PLPPR2, NDST2, ELF3, PBX3, TMED3, AGFG2, HNF4A, YME1L1, FUBP3, CLOCK, MAP7D1, ZDHHC9, PLXND1, JUNB, ZNF787, MPHOSPH9,
SLC7A1, ALDH6A1, ZYX, XIAP, AKT1, EIF4EBP1, TAX1BP3, CABLES1, HTT, NACC2, MKLN1, PEDS1-UBE2V1, AGO2, FBXO34, PI4KB, SYP, TOLLIP, ADRA2A, GDF11, PODXL, PKMYT1, SHC1, KLC2, ALDOC, ZC3H7B,
KLHL3, ERMP1, POLR2M, SQSTM1, DUSP7, VPS13D, STAT3, COL4A6, MTCL2, TTC28, NDUFA13, CBX5, NOTCH2, SF1, PLXNA1, POGK, ZNF609, CENPL, RERE, LTBR, STK10, UQCRC1, ZFP36, SEPTIN8, SSTR1,
SLC6A9, AIF1L, CADM3, NFIC, SLC44A2, FAM117A, RUFY2, ERV3-1, LUC7L, ECE1, KIF1A, HEXIM1, RECK, WSB1, COL1A1, ZDHHC6, CRTC2, NF2, ABCC5, RPS6KA4, RRP1B, CREB3L2, MSI1, AP2B1, SETD5,
POLR2E, TMEM59L, TRIOBP, MAST3, MMP2, ASF1B, MIDN, SLC9A3, SMURF1, RGMA, PUM1, LAD1, TSPAN9, NR2F2, MCM7, WDR45B, KMT5A, EIF4G2, SLC5A6, TNRC6B, KCTD2, REXO1, EPN3, NCEH1, SKI,
MIDEAS, HMGA1, PRKAR1B, VAMP2, ZNF346, KDM5B, G3BP2, PYCR2, FOXD1, TNRC18, RPS6KA2, GNB1, FBXW7, AC093525.2, LMBR1, MNT, MSH6, ETNK1, MXRA7, GCN1, MIA3, FAIM2, ADGRF5, BCKDHA, BRI3BP,
AGAP1, REPIN1, HNRNPUL1, EFNA3, RAB2B, HAUS3, KIF18B, ATP8B2, DLGAP4, TNIP2, RAPGEFL1, ITGA11, LRATD1, DVL1, CEP170B, KLK4, DDX6, SLC25A10, PDLIM5, STXBP1, ACVR1B, MAFK, CD276, CSNK2A1, DMWD,
MYADM, BLTP3A, CHRAC1, PACSIN2, IPO9, DACT3, MORC2, NPTX1, CC2D1A, NSD1, ATP6V1E1, PALM, DKC1, SOCS3, AC011462.1, PTPRB, SEPTIN3, BACE2, FHIP2B, CPT1A, PRMT6, GNAI2, NCOA5, RAB40C, SREBF2,
LRFN1, ZFHX3, NDUFS7, UHMK1, TRIB1, CAPN1, DBN1, AC012184.2, SLC6A11, DYNLL2, FOXK1, CHD3, ZNF93, PRICKLE1, PCDH8, CDCA7, HOXB8, TECR, AC131160.1, HNRNPA0, EXOC5, PPAN, CCND2, AL031708.1, SLC38A7,
UBALD1, ARF1, KCTD12, IGF2BP1, UNKL, WDR26, PFKFB3, STK39, PIP5K1A, HPCA, TTYH3, SUSD6, LRP1, NRXN1, RAPGEF1, CARD10, ZNF865, RREB1, MAPK4, NTN1, ADD1, ZBTB39, KDM6B, P3H1, METAP1,
FAM168A, COL27A1, STK35, SMAD7, UBE2R2, BEND3, ADM2, SLC36A1, AKAP1, ATP6V0D1, GSK3A, RAC2, ARRDC3, BCL3, ZNF692, KPNA6, ARHGAP17, FCHO1, DDX46, FAM234B, NID1, ARHGEF11, MAML3, TBC1D16, FRMD3,
NCOA3, DCAF7, MMP24, OTULIN, KCNC1, SOX4, GSE1, IRF1, KLF16, YPEL4, PLAGL2, ARID5B, JAG1, H3C11, MAP1B, TLE3, EHD1, FASTK, ZBTB34, ADM, AHDC1, SLC25A23, SC5D, FNIP2, CD74,
DIAPH1, CHM, SRGAP2, CEBPB, SLC27A4, MICU1, EIF4B, RNPEPL1, DPYSL4, LCP1, SNCB, CTSA, GOSR1, LRRC59, BAHCC1, CSNK1G2, FHIP2A, DHCR24, CDC42, SYVN1, KDM2A, NAT9, G3BP1, FURIN, TNKS,
PLCB2, MYH9, THEM6, AFF1, UBAC2, SOX12, ATXN7L3, CLCN7, CELF1, TM9SF4, PRDM1, TPM3, SRL, ZNF445, ASXL1, RNF216, SEPTIN11, ATXN1L, RNASEK, KAT6A, EFNB2, SF3B3, RNF138, POU2F2, KMT2A,
RFNG, COPE, KMT2E, BRD3, PSME3, TMBIM6, SIRPA, GSS, TPP1, STXBP4, RAD51D, ALKBH5, PCDH1, SZRD1, UBE2J2, PYCR1, SMARCA4, MGAT1, HLA-C, SLC38A12, TNFAIP3, CCDC6, STAT5B, FAM20C, DAB2IP,
FBXL3, AFF4, EP300, CYRIA, HGSNAT, ABCF2, SFXN3, NUP210, IDS, PPARD, DAAM2, SRM, KAT2A, RAB3A, FKRP, JPH4, GRK2, SLC9A1, ZNF500, DSTYK, DCAKD, HIP1, TMPPE, KCNK7, KIAA1671,
FLNB, BLOC1S3, LIMD2, USB1, CCNF, ANO7, UBAP1, FBXO42, ITGA5, LIMK1, SLC25A13, ATP5MJ, IGDCC3, KIAA0319L, INPPL1, EFHD1, ALX4, TMEM68, RTN3, NDEL1, SPEN, ERC1, RAB7A, BNC2, ZNF74,
KPNA1, PLBD2, CNOT6L, SERPINB6, GTPBP1, SMAD2, CNTN2, NCDN, SLC6A17, ATP2B1, PSD3, LPCAT1, MTMR3, VLDLR, CDC42SE1, GNG12, FNBP1, FLNA, NRSN2, NKIRAS2, MAP3K9, TRIM41, ATG9A, HOXB9, ARID1A,
THY1, QSOX2, CYTH1, NAA40, PRR12, SPSB1, SAMD4B, RABL6, ABCB8, MARCHF6, FITM2, ORAI2, SERTAD3, OSBPL5, SPRED3, BAZ2A, CHTOP, YWHAE, HNRNPU, TMEM144, RIMS4, AQP1, UBFD1, CCDC106, ZNF362,
PRPF3, AC093512.2, TOP2A, CRISPLD2, PPP1R12B, ARHGEF18, RBM47, BSDC1, YY1AP1, RTL8B, CDK19, PLXNB1, CTU2, CNTNAP1, CLTB, C3orf38, ATXN2L, PGRMC2, CIT, PAK2, TMED8, SH3PXD2A, PRR14L, SLC66A1, MUL1,
PAK3, TMEM201, PDAP1, DYRK1B, SLC5A3, SLC25A37, KIF13A, TIPE1, RIMOC1, LMNB2, CLDN5, CAVIN1, COL4A2, IRS1, MED28, INF2, ROBO4, CELSR2, SOBP, E2F3, MKNK2, PNPLA6, STRN4, TET3, GLIPR2,
FAM43A, MINK1, AP001931.2, ZFP36L1, QKI, PPDPF, C1QTNF6, PPAN-P2RY11, CELSR3, ZBED3, SLC29A1, AC068946.2, ARID3B, UBALD2, TCF7, MYO1D, TSC22D4, ADISSP, SCAMP2, NUAK1, YPEL3, LRRC47, PHF12, RAB40B, BMPR2,
HCFC1, PDPN, WDR3, ZMAT3, NECTIN2, EXOC3, GIGYF1, SGSH, OPA1, AJUBA, CBX4, DENND5A, RHOB, JDP2, GTF3C1, SCAMP5, NAV2, ATPAF1, MRRF, SLC43A2, JAG2, DDX19A, RRBP1, CIC, FAM219A,
SIPA1L3, ZBTB46, ANGEL1, ETS1, TSPYL2, MEF2A, TRAK1, DGUOK, RAB3B, AMER1, TANC2, ZNF585A, NCAPD2, ARRDC4, PPP4C, ANKRD40, SPECC1L, AFAP1, RAD23A, ELF4, CPLX2, G6PD, CBX6, KLHL21, CALM3,
GON4L, ABHD2, TULP3, SLC35B4, ZNF737, PMEPA1, COQ9, PRXL2A, THRB, TRIM11, GLYR1, AARS1, SHANK3, CDC42EP4, BMF, RBMS2, BCL2L2-PABPN1, DVL3, UGGT1, VGLL3, C19orf47, ORAI1, IP6K1, RBFOX2, FMNL1,
XBP1, TEAD2, ATP2B2, MFGE8, LIMD1, ATP6V1C1, PTGFRN, SOX9, ERF, MPP2, SAR1A, LDB1, KCNC3, KAT7, IER2, NAGPA, ARPC5, CAPNS1, SEC14L1, TRIO, SNRNP70, NCR3LG1, MDM4, ITSN1, ARHGDIA,
PDPK1, TAF5L, PGAP6, HIPK2, SETX, ALDOA, RTL10, PNKD, CAMTA2, TAOK1, C19orf25, ADGRL1, SCRN1, CLCN4, TXNDC15, NSD2, PTGES2, SOD2, MYO5A, POFUT1, CRAMP1, MICALL1, IKZF5, ATP11A, AP5M1,
BLCAP, SSBP2, HECTD4, DENND1A, PPME1, MECR, MYL9, TAF3, RTL8C, CALM1, PFDN1, NUBP1, GABRA3, TLNRD1, NFIB, SIN3B, FOXA1, GOLGB1, AHSA1, RPL36, RASAL2, IKZF4, ATG16L1, NKX3-1, BTBD19,
ST13, SLC23A2, CERS6, HSPB7, LDB3, MLST8, UCHL1, PLK2, NLGN2, ODC1, MLEC, TCEA1, RGS1, CTSD, CELF2, EIF4A1, CARM1, THRA, CDKN1A, ATXN7L3B, SBNO1, CSRP1, ACACA, TULP4, S100A16,
PACS1, P2RX5-TAX1BP3, AP1M2, SLC29A2, ZBTB7B, KRT80, EMP2, COPS7B, EHD2, DLG3, CUX1, SRRM1, PXN, PLTP, TSPAN7, STK40, ATOSB, SERPINE1, PPP5C, PIP4P1, ANPEP, SPATA2, UBE2L3, RNF157, ITPRIPL2,
KLC1, CBFA2T3, ELK1, NACC1, YIF1A, ACER3, ZDHHC5, ATN1

microRNA: hsa-miR-3184-5p
